Organism: Rattus norvegicus
Source: DrugCentral

Targets (5):
- Htr1d (5-hydroxytryptamine receptor 1D): antagonist; pIC50 5.4; gpcr
- Htr3a (5-hydroxytryptamine receptor 3A): pKi 6.64; ion channel
- Htr7 (5-hydroxytryptamine receptor 7): pKi 6.699; gpcr
- Slc6a3 (solute carrier family 6 member 3): pIC50 6.05; transporter
- Slc6a4 (solute carrier family 6 member 4): pIC50 8.28; transporter

Compound: vortioxetine
